Gene list: Male infertility
Species: Homo sapiens
Database: Harmonizome dataset WikiPathways Pathways 2024
Link: https://www.wikipathways.org/pathways/WP4673.html
Set type: pathway
Association: protein-pathway associations from curated pathways
Measurement: association by literature curation

Genes (145):
- ABCB1 (ATP binding cassette subfamily B member 1)
- ABLIM1 (actin binding LIM protein 1)
- AGO2 (argonaute RISC catalytic component 2)
- AHR (aryl hydrocarbon receptor)
- AHRR (aryl hydrocarbon receptor repressor)
- APOB (apolipoprotein B)
- AR (androgen receptor)
- ATM (ATM serine/threonine kinase)
- BCL2 (BCL2 apoptosis regulator)
- BHMT (betaine--homocysteine S-methyltransferase)
- BMAL1 (basic helix-loop-helix ARNT like 1)
- BRCA2 (BRCA2 DNA repair associated)
- BRDT (bromodomain testis associated)
- CAT (catalase)
- CCNA1 (cyclin A1)
- CCNK (cyclin K)
- CCNT1 (cyclin T1)
- CCNT2 (cyclin T2)
- CDC42BPA (CDC42 binding protein kinase alpha)
- CDK9 (cyclin dependent kinase 9)
- CHD2 (chromodomain helicase DNA binding protein 2)
- CLOCK (clock circadian regulator)
- CLU (clusterin)
- CREBBP (CREB binding lysine acetyltransferase)
- CRISP2 (cysteine rich secretory protein 2)
- CTCFL (CCCTC-binding factor like)
- CXXC1 (CXXC finger protein 1)
- CYP17A1 (cytochrome P450 family 17 subfamily A member 1)
- CYP1A1 (cytochrome P450 family 1 subfamily A member 1)
- CYP26B1 (cytochrome P450 family 26 subfamily B member 1)
- DAZ1 (deleted in azoospermia 1)
- DAZ2 (deleted in azoospermia 2)
- DAZ3 (deleted in azoospermia 3)
- DAZ4 (deleted in azoospermia 4)
- DAZL (deleted in azoospermia like)
- DDX20 (DEAD-box helicase 20)
- DDX4 (DEAD-box helicase 4)
- DND1 (DND microRNA-mediated repression inhibitor 1)
- EP300 (EP300 lysine acetyltransferase)
- EPPIN (epididymal peptidase inhibitor)
- EPSTI1 (epithelial stromal interaction 1)
- ERCC1 (ERCC excision repair 1, endonuclease non-catalytic subunit)
- ERCC2 (ERCC excision repair 2, TFIIH core complex helicase subunit)
- ESR1 (estrogen receptor 1)
- ESR2 (estrogen receptor 2)
- ETV5 (ETS variant transcription factor 5)
- FAS (Fas cell surface death receptor)
- FASLG (Fas ligand)
- FOLH1 (folate hydrolase 1)
- GNAO1 (G protein subunit alpha o1)
- GPX1 (glutathione peroxidase 1)
- H2BW1 (H2B.W histone 1)
- H3-4 (H3.4 histone, cluster member)
- H4C1 (H4 clustered histone 1)
- HLA-DRA (major histocompatibility complex, class II, DR alpha)
- HMGA1 (high mobility group AT-hook 1)
- HORMAD1 (HORMA domain containing 1)
- HORMAD2 (HORMA domain containing 2)
- IHO1 (interactor of HORMAD1 1)
- INSR (insulin receptor)
- KDM3A (lysine demethylase 3A)
- KLK2 (kallikrein related peptidase 2)
- LIG4 (DNA ligase 4)
- LRWD1 (leucine rich repeats and WD repeat domain containing 1)
- LTF (lactotransferrin)
- MAS1L (MAS1 proto-oncogene like, G protein-coupled receptor)
- MDM2 (MDM2 proto-oncogene)
- MLH1 (mutL homolog 1)
- MLH3 (mutL homolog 3)
- MMP2 (matrix metallopeptidase 2)
- MMP9 (matrix metallopeptidase 9)
- MOV10L1 (Mov10 like RNA helicase 1)
- MSH4 (mutS homolog 4)
- MSH5 (mutS homolog 5)
- MSMB (microseminoprotein beta)
- MTHFD1 (methylenetetrahydrofolate dehydrogenase, cyclohydrolase and formyltetrahydrofolate synthetase 1)
- MTHFR (methylenetetrahydrofolate reductase)
- MTR (5-methyltetrahydrofolate-homocysteine methyltransferase)
- MTRR (5-methyltetrahydrofolate-homocysteine methyltransferase reductase)
- NANOS1 (nanos C2HC-type zinc finger 1)
- NFE2L2 (NFE2 like bZIP transcription factor 2)
- NOS1 (nitric oxide synthase 1)
- NOS2 (nitric oxide synthase 2)
- NOS3 (nitric oxide synthase 3)
- NQO1 (NAD(P)H quinone dehydrogenase 1)
- OR2W3 (olfactory receptor family 2 subfamily W member 3)
- PACRG (parkin coregulated)
- PARP1 (poly(ADP-ribose) polymerase 1)
- PEMT (phosphatidylethanolamine N-methyltransferase)
- PEX10 (peroxisomal biogenesis factor 10)
- PIWIL1 (piwi like RNA-mediated gene silencing 1)
- PIWIL2 (piwi like RNA-mediated gene silencing 2)
- PIWIL3 (piwi like RNA-mediated gene silencing 3)
- PIWIL4 (piwi like RNA-mediated gene silencing 4)
- PMS2 (PMS1 homolog 2, mismatch repair system component)
- POLB (DNA polymerase beta)
- POLG (DNA polymerase gamma, catalytic subunit)
- PON1 (paraoxonase 1)
- PON2 (paraoxonase 2)
- PRDM9 (PR/SET domain 9)
- PRM1 (protamine 1)
- PRM2 (protamine 2)
- PRM3 (protamine 3)
- PRMT6 (protein arginine methyltransferase 6)
- PSAT1 (phosphoserine aminotransferase 1)
- PUM2 (pumilio RNA binding family member 2)
- RAG1 (recombination activating 1)
- REC8 (REC8 meiotic cohesin complex component)
- RFC1 (replication factor C subunit 1)
- RGS9 (regulator of G protein signaling 9)
- SEMG1 (semenogelin 1)
- SEPTIN12 (septin 12)
- SHMT1 (serine hydroxymethyltransferase 1)
- SIRPA (signal regulatory protein alpha)
- SIRPG (signal regulatory protein gamma)
- SLC16A7 (solute carrier family 16 member 7)
- SLC46A1 (solute carrier family 46 member 1)
- SOD2 (superoxide dismutase 2)
- SOD3 (superoxide dismutase 3)
- SOX5 (SRY-box transcription factor 5)
- SPATA17 (spermatogenesis associated 17)
- SPO11 (SPO11 initiator of meiotic double strand breaks)
- SRD5A2 (steroid 5 alpha-reductase 2)
- STRA8 (stimulated by retinoic acid 8)
- TAS2R38 (taste 2 receptor member 38)
- TCN2 (transcobalamin 2)
- TEX15 (testis expressed 15, meiosis and synapsis associated)
- THBS1 (thrombospondin 1)
- TMEM132E (transmembrane protein 132E)
- TNF (tumor necrosis factor)
- TRIP13 (thyroid hormone receptor interactor 13)
- TSSK4 (testis specific serine kinase 4)
- TSSK6 (testis specific serine kinase 6)
- UBD (ubiquitin like modifier D)
- UBE2B (ubiquitin conjugating enzyme E2 B)
- UBR2 (ubiquitin protein ligase E3 component n-recognin 2)
- USP26 (ubiquitin specific peptidase 26)
- USP8 (ubiquitin specific peptidase 8)
- VCX (variable charge X-linked)
- XPC (XPC complex subunit, DNA damage recognition and repair factor)
- XRCC2 (X-ray repair cross complementing 2)
- XRCC3 (X-ray repair cross complementing 3)
- XRCC4 (X-ray repair cross complementing 4)
- XRCC5 (X-ray repair cross complementing 5)
- YBX2 (Y-box binding protein 2)
